# steroid 21-monooxygenase activity

Organism: Danio rerio
Source: Gene Ontology annotations
Aspect: molecular function
Evidence codes: IBA biological aspect of ancestor; IEA electronic annotation

Catalysis of the reaction: A C(21) steroid + [reduced NADPH--hemoprotein reductase] + O2 = a 21-hydroxy-C(21)-steroid + [oxidized NADPH--hemoprotein reductase] + H2O.

Genes annotated directly (1):
- cyp21a2 (cytochrome P450 family 21 subfamily A member 2): enables, IEA; IBA

Identifier: GO:0004509
Synonyms: steroid 21-hydroxylase activity
Parent terms: is a steroid hydroxylase activity; is a oxidoreductase activity, acting on paired donors, with incorporation or reduction of molecular oxygen, reduced flavin or flavoprotein as one donor, and incorporation of one atom of oxygen
